Set: PMC9928866-Table1.DOCX-12-PITX3 2 PITX3
Species: Homo sapiens
Database: Enrichr library Rummagene transcription factors
Study: PMC9928866
Set type: gene sets mined from supplementary tables of open-access papers
Resource: https://rummagene.com/

Genes (12):
MAFA, DBP, IRF1, TEAD1, SPI1, CRX, MAX, ETS2, LEF1, MYB, INSM1, PDX1
